Organism: Homo sapiens
Source: MSigDB 2026.2.Hs, GO biological process

Members (25):
- AKR1C4 (aldo-keto reductase family 1 member C4)
- AKR1D1 (aldo-keto reductase family 1 member D1)
- CHST10 (carbohydrate sulfotransferase 10)
- CYP17A1 (cytochrome P450 family 17 subfamily A member 1)
- CYP19A1 (cytochrome P450 family 19 subfamily A member 1)
- DHRS9 (dehydrogenase/reductase 9)
- HSD17B10 (hydroxysteroid 17-beta dehydrogenase 10)
- HSD17B11 (hydroxysteroid 17-beta dehydrogenase 11)
- HSD17B12 (hydroxysteroid 17-beta dehydrogenase 12)
- HSD17B2 (hydroxysteroid 17-beta dehydrogenase 2)
- HSD17B3 (hydroxysteroid 17-beta dehydrogenase 3)
- HSD17B4 (hydroxysteroid 17-beta dehydrogenase 4)
- HSD17B6 (hydroxysteroid 17-beta dehydrogenase 6)
- HSD17B7 (hydroxysteroid 17-beta dehydrogenase 7)
- HSD3B1 (hydroxy-delta-5-steroid dehydrogenase, 3 beta- and steroid delta-isomerase 1)
- HSD3B2 (hydroxy-delta-5-steroid dehydrogenase, 3 beta- and steroid delta-isomerase 2)
- MED1 (mediator complex subunit 1)
- SHH (sonic hedgehog signaling molecule)
- SPP1 (secreted phosphoprotein 1)
- SRD5A1 (steroid 5 alpha-reductase 1)
- SRD5A2 (steroid 5 alpha-reductase 2)
- SRD5A3 (steroid 5 alpha-reductase 3)
- UGT2B11 (UDP glucuronosyltransferase family 2 member B11)
- UGT2B7 (UDP glucuronosyltransferase family 2 member B7)
- WNT4 (Wnt family member 4)

Gene list: GOBP_ANDROGEN_METABOLIC_PROCESS
androgen metabolic process
Exact source: GO:0008209
